# ZNF804A (zinc finger protein 804A)

Organism: Homo sapiens
Source: ChEA3 tissue library, upper GI
Content: genes co-expressed with the factor in samples of this tissue

Co-expressed genes (300):
TRARG1 AC079767.3 SAP18P2 DEFB108B OR13A1 DAZL PLA2G1B RP1-39G22.4 ADAMTS7P1 RP11-672F9.1 GLYATL1P2 RPS15AP38 TRIM55 RP3-399J4.4 SNRPEP2 ADAM2 CACNG6 AC124312.1 PDLIM1P4 FAM229A AL022344.2 SAXO1 OTOG RP11-616K22.1 DIRAS2
CTD-2535L24.2 NSG1 C22orf31 CDKL3 TAC3 RAX ANKRD20A4P HOXA2 RP11-329N22.2 ZMAT4 TMEM151A RP11-1029F8.1 NRXN1 RP11-326E7.1 TM4SF4 NMNAT1P1 RPS3AP30 MTND1P15 ARR3 RP11-93K22.1 EDNRB TMEM218 CTB-95D12.1 RP11-65B7.2 USP8P1
SKP1P1 RPL15 BBS10 RPL7P59 FABP5P10 SH3GL2 RPL23AP83 NOL4 SNTG2 EID2B CTDNEP1 GPR63 MAB21L1 RBMS3 MTRF1LP1 RP11-348H3.2 CHCHD2P3 FABP5P1 H3C9P PDE1A ZEB2P1 TUBBP9 DNM1 TP53 GPSM3
OPCML RP11-203F10.6 EEF1AKMT3 HSD17B2 SNHG28 RP1-140K8.2 SALL1 DIRAS3 RP11-366M4.17 TPTE2P1 PLPPR4 RPL5P7 AMBN RPL34 RP11-15B17.2 RBM12B KCNA5 SCAND3P1 BEX4 RPL23AP16 GRM8 BEX3 ZFP1 RPL19 SMAD5
BCLAF1 TIA1 SEMA4D GPSM1 LRRTM1 EIF1B RP1-309K20.6 MYT1L ANKRD13C-DT FAM89B PLPPR5 NDUFA11 ZNRF2P2 CNTN3 TMEM216 RBM24 RP11-949J7.8 DPY19L2P3 RP11-266I3.1 ARMCX1 RPL9P8 SETD6 TIMM9P2 DYNC1I1 RP1-292B18.1
NUDT10 EPDR1 BYSL SH2D6 RPL24 HOMER1 SNRPG AC111200.2 ZSCAN9 COMMD5 NDUFAF4 RPL7AP66 ZNF34 ROBO2 ZNF582 MTND2P32 LIN28B CNTN2 LEPROTL1 HOXA3 MAPRE2 MDK RP11-576C12.1 CCT4P2 RPL23AP46
RP3-425C14.6 PGRMC2 PDCD6IPP2 VPS72 SPATA1 LRRCC1 HHIP TTC31 NDUFA8 AC138517.4 RPLP2 RPL21P112 CYGB UBE2B SPMIP5 RBP1 HDAC2 RPS23P2 TCEAL7 H3C6 IL1RAPL2 CLEC2B UQCRFS1 NREP RP3-477M7.5
STC1 MTUS2 RPL26P31 RPS2P35 RP3-432I18.1 ENO4 AP000857.2 RP11-160H12.3 ELAVL4 GTF2F2 NIFKP1 RP11-146N23.1 AC138645.1 MYO18B RP11-7F18.1 RP11-104G3.7 ANKRD39 RPS2P1 EPM2AIP1 OR7E129P BDNF EIF3F SETP17 MRPL10 AC027612.6
CMTM5 EFCAB10 CPED1 RP11-458I7.1 FREM1 RPL6 SGIP1 ADGRL3 MKRN2 OVCH1 SMIM8 RSPH14 TRAPPC4 CEP15 SSB PURG NUP54 RP11-119F7.3 RPS20 MRPL52 RPAIN ACTR10 RAB3A PNMA8A RP11-432M8.18
GTF2IRD2P1 LAMC3 PIK3CA FLRT1 RPF1 TMEM59L PAFAH1B3 RPL21P10 DMAC1 HRH2 HCFC2 CCL2 MRFAP1L1 RAD9B TCF4 P3H4 SEC31B SPDYE3 ARID4B HMGN1P10 SPIN2B ZEB2 HEPH DPY19L2P4 TRIM67
RTRAF ABHD13 C2orf72 PWWP3B CEP85 RP11-627K11.1 PKIA ZNF385D ANKS1B RPS3AP49 MAPRE3 CNPY1 SCN3A INSC SLC12A8 VWC2 MSL2 TUBA8 LSAMP AMD1P3 POGLUT3 POLR3G DZANK1 BBS7 MEI1
RP11-564A8.4 GPR19 MZT1 GRM5 YTHDF2 OR7E121P AC104451.2 CYP4V2 RP11-397P13.7 RDX OST4 LL0XNC01-131B10.2 RP11-315D16.2 COPS8 DGUOK DNM1L TOX COMMD6 FRMPD3 TMEM192 SERF1A DCTN3 KMT2E VSTM2A SUMO1
